microRNA set: USP36
Species: Homo sapiens
Database: miEAA, NPInter mature

microRNAs (80):
hsa-miR-519a-3p, hsa-miR-199b-3p, hsa-miR-876-5p, hsa-miR-19b-1-5p, hsa-miR-19b-2-5p, hsa-miR-520c-3p, hsa-miR-548j-5p, hsa-miR-92b-3p, hsa-miR-1244, hsa-miR-486-3p, hsa-miR-1228-3p, hsa-miR-2052, hsa-miR-744-3p, hsa-miR-125b-1-3p, hsa-miR-518d-3p, hsa-miR-559, hsa-miR-628-3p, hsa-miR-1301-3p, hsa-miR-196a-3p, hsa-miR-223-3p, hsa-miR-1226-3p, hsa-miR-548l, hsa-miR-665, hsa-miR-182-3p, hsa-miR-342-3p,
hsa-miR-544b, hsa-miR-452-3p, hsa-miR-3147, hsa-miR-518f-3p, hsa-miR-589-3p, hsa-miR-224-3p, hsa-miR-19a-3p, hsa-miR-409-3p, hsa-miR-548n, hsa-miR-562, hsa-miR-199a-3p, hsa-miR-151a-3p, hsa-miR-548w, hsa-miR-526a-5p, hsa-miR-935, hsa-miR-548h-5p, hsa-miR-222-3p, hsa-miR-92a-1-5p, hsa-miR-196b-3p, hsa-miR-548b-3p, hsa-miR-518e-3p, hsa-miR-519c-3p, hsa-miR-4307, hsa-miR-876-3p, hsa-miR-511-5p,
hsa-miR-367-3p, hsa-miR-3128, hsa-miR-548c-3p, hsa-miR-522-3p, hsa-miR-548a-5p, hsa-miR-3129-5p, hsa-miR-519b-3p, hsa-miR-1224-3p, hsa-miR-942-5p, hsa-miR-548i, hsa-miR-3173-3p, hsa-miR-326, hsa-miR-376c-3p, hsa-miR-25-3p, hsa-miR-3149, hsa-miR-363-5p, hsa-miR-1256, hsa-miR-3167, hsa-miR-548d-3p, hsa-miR-31-5p, hsa-miR-643, hsa-miR-545-3p, hsa-miR-4276, hsa-miR-4269, hsa-miR-33a-3p,
hsa-miR-708-3p, hsa-miR-494-3p, hsa-miR-523-3p, hsa-miR-615-3p, hsa-miR-548v
